Oligodendrocyte, spinal cord
Homo sapiens, Human Reference Atlas ASCT+B tables

Located in: lumbar spinal cord white matter; lumbar spinal cord dorsal horn; lumbar spinal cord ventral horn; lumbar spinal cord lateral horn
Organ: spinal cord
References: https://doi.org/10.1016/j.neuron.2023.01.007

Gene markers (1):
- MOG (myelin oligodendrocyte glycoprotein)
